Set: Dyspepsia
Species: Homo sapiens
Database: Harmonizome dataset CTD Gene-Disease Associations
Link: http://ctdbase.org/detail.go?type=disease&acc=MESH:D004415
Set type: disease
Association: gene-disease associations by manual literature curation
Measurement: association by literature curation

Genes (64):
CYP3A4, SLC22A2, CYP2C9, MPO, IL1B, CASP3, TNF, IFNG, CYP2D6, CYP1A2, CAT, ABCB11, NOS2, SLC22A7, IL10, ICAM1, CXCL1, HMOX1, PRL, SLC22A1, VEGFA, IL6, ABCB1, PTGS2, CYP2C19,
CASP9, BAX, KCNH2, CXCL8, HSPA1A, PTGS1, AGT, SLC22A8, MMP9, ALB, SLC22A6, IL4, MMP2, MAPK3, CCL2, MAPK1, FABP1, SELL, CYP3A5, ABCC2, BCL2, GAST, PARP1, EGR1, CCL3,
TP53, IL1A, INHBE, UGT1A6, MMP3, UGT1A1, DDIT3, CYP1A1, EGFR, HRH1, UGT1A8, CALCA, GADD45A, IL18
